Organism: Danio rerio
Source: Gene Ontology annotations
Aspect: biological process
Evidence codes: IBA biological aspect of ancestor

Genes annotated directly (1):
- cldn19 (claudin 19): involved in, IBA

Further genes annotated to more specific terms (13):
oclnb, si:ch211-250n8.1, lsr, slc39a9, popdc1, marveld2b, cldn5b, oclna, marveld2a, rab13, cldn28, si:ch73-61d6.3, patj

GO term: tight junction organization
A process that is carried out at the cellular level which results in the assembly, arrangement of constituent parts, or disassembly of a tight junction. A tight junction seals cells together in an epithelium in a way that prevents even small molecules from leaking from one side of the sheet to the other.
Identifier: GO:0120193
Synonyms: occluding cell junction organization; occluding junction organization
Parent terms: is a cell-cell junction organization
Child terms with annotated genes: tight junction assembly (13)
